TCELL PIREP4X CSAINDEPENDENT
Homo sapiens, SignatureDB (Staudt laboratory)

Genes (9):
ADA, CDKN2C, FADS1, MCM2, MXD3, SUSD3, TOX, TXNIP, UNG
